muscle cell of abdominal 1 ventral oblique muscle 5
Drosophila melanogaster, Alliance of Genome Resources curated wild-type expression

Any muscle cell (FBbt:00005074) that is part of some abdominal 1 ventral oblique muscle 5 (FBbt:00058490).

Identifier: FBbt:00000669
Synonyms: A1 VO5 cell
Parent terms: is a muscle cell of ventral oblique muscle 5; part of abdominal 1 ventral oblique muscle 5

Genes expressed here (3):
- nau (nautilus): (embryonic stage 14, in situ reporter) PMID:1902570; (embryonic stage 14, immunohistochemistry) PMID:1902570; 6 more
- Ptx1 (Ptx1): (embryonic stage 16, in situ reporter) PMID:9431811
- Tl (Toll): (embryonic stage, in situ reporter) PMID:1505024
